# Effector T cell, Undefined

Organism: Homo sapiens
Source: CellMarker 2.0
Tissue: Undefined
Condition: normal

Marker genes (13):
- TNFRSF4 (TNF receptor superfamily member 4): reported as CD134; company (PMID )
- IL2RB (interleukin 2 receptor subunit beta): reported as CD122; company (PMID )
- LAG3 (lymphocyte activating 3): reported as CD223; company (PMID )
- KLRG1 (killer cell lectin like receptor G1): company (PMID )
- PDCD1 (programmed cell death 1): reported as CD279; company (PMID )
- BTLA (B and T lymphocyte associated): reported as CD272; company (PMID )
- TNFRSF9 (TNF receptor superfamily member 9): reported as CD137; company (PMID )
- TNFRSF8 (TNF receptor superfamily member 8): reported as CD30; company (PMID )
- CD69 (CD69 molecule): company (PMID )
- TBX21 (T-box transcription factor 21): reported as T-bet; company (PMID )
- IL2RA (interleukin 2 receptor subunit alpha): reported as CD25; company (PMID )
- ICOS (inducible T cell costimulator): reported as CD278; company (PMID )
- HAVCR2 (hepatitis A virus cellular receptor 2): reported as CD366; company (PMID )

Cell Ontology: CL:0000911
